# locus ceruleus

Organism: Rattus norvegicus
Source: TISSUES (Jensen lab), experiments channel; confidence from 1 to 5
Aspect: BrendaTissueOBO

Genes annotated directly: confidence 1, Array (1117):
Aagab Abat Abcb6 Abcc1 Abcc9 Acaa2 Acadl Acat1 Acsl1 Acsl3 Acsl4 Acsl5 Acsl6 Actc1 Acvr2b Adam17 Adar Adarb1 Adcy2 Adcyap1 Adcyap1r1 Add3 Adgrl2 Adgrl3 Adh4
Adipor2 Adk Adprh Afp Aftph Agrn Agtpbp1 Agtr1a Agtr1b Agxt Ahcy Ahr Aif1 Aifm1 Aimp2 Ak1 Ak3 Ak4 Akap1 Akap11 Akap8 Akip1 Akr1d1 Akr7a2 Alas1
Alb Alcam Aldh1a1 Aldh2 Aldh3a2 Alox15 Alpl Amfr Ampd3 Anapc4 Ankfy1 Ankib1 Anp32a Anxa2 Anxa6 Aopep Ap1b1 Ap1s1 Ap2a2 Apba2 Apc Apeh Aph1a Apob Apoc3
Aqp4 Aqr Arc Arf4 Arf5 Arf6 Arfgap1 Arfgap2 Arfrp1 Arhgap1 Arl10 Arl2 Arl6ip4 Arpc1b Arpc4 Arpc5l Arrb2 Art2b Asb1 Asic2 Asl Asnsd1 Atf2 Atg13 Atg16l1
Atp13a1 Atp1b2 Atp2b1 Atp2b3 Atp2c1 Atrn Azin1 Bag6 Bcar1 Bckdha Bckdhb Bcl2l1 Bcl2l11 Bdnf Becn1 Begain Bet1l Bhlhe41 Bicd2 Blmh Bloc1s2 Blvra Bmyc Bnip3l Bpifa2f
Bpnt1 Brap Brcc3 Btg1 Btg2 Btg3 Bud31 C17h5orf24 C19h19orf53 C1qb C7h22orf23 C9h2orf69 Ca4 Cabp1 Cacna1a Cacna1b Cacna1c Cacna1d Cadps2 Calb1 Calu Camk1 Camk2d Camk2g Camkk1
Camkv Cand1 Cap1 Capza1 Casp1 Casp2 Casp3 Cast Cavin3 Cby1 Ccdc124 Cck Ccnd1 Ccnd2 Ccnd3 Ccndbp1 Ccng1 Ccnl1 Cct3 Cd200 Cd44 Cd47 Cd48 Cd74 Cd82
Cdc123 Cdc34 Cdc42bpa Cdc42bpb Cdc5l Cdh2 Cdh8 Cdipt Cdk13 Cdk16 Cdk17 Cdk18 Cdk4 Cdk5 Cdk5rap3 Celf1 Celf2 Celsr3 Cept1 Ces1c Cgref1 Champ1 Chchd6 Chd2 Chka
Chkb Chmp1a Chmp2a Chn2 Chordc1 Chp1 Chrna7 Chst10 Churc1 Ciao1 Ciao2b Cibar1 Cited2 Clcn3 Clip2 Clpb Cluh Cmtm6 Cngb1 Cnksr2 Cnn3 Cnnm4 Cnot2 Cnpy2 Cnr1
Cnrip1 Cntfr Cntn1 Cntnap1 Col1a1 Col3a1 Copb1 Copb2 Coro1a Cox4i2 Cox6c Coxfa4l2 Cpd Cplx2 Cpq Cpsf3 Cpsf4 Cpsf7 Cptp Cr1l Crem Crip2 Cript Crmp1 Crot
Crygd Cs Csad Csdc2 Csnk1a1 Csnk1d Csnk1g2 Csnk2a1 Ctdsp1 Ctnnd2 Ctsh Ctsl Cuta Cxxc5 Cyb5a Cyb5b Cyba Cyfip2 Cyp1b1 Cyp27a1 Cyp2d4 Cyp4a1 Cyp7b1 Cyth2 Dapk3
Dbn1 Dbnl Dbp Dcaf6 Dclk1 Dcn Ddah1 Ddc Ddit3 Ddost Ddrgk1 Ddx46 Ddx50 Deaf1 Decr1 Dgat1 Dgcr6 Dgka Dgkz Dhcr7 Dhx36 Dhx9 Dis3l2 Dkc1 Dlat
Dlg1 Dlg4 Dlgap1 Dlgap4 Dnaaf9 Dnaja3 Dnajb1 Dnajb5 Dnajb9 Dnm2 Dnpep Dock9 Dpf1 Dpm2 Dpp3 Dpp6 Dpy19l1 Dpysl2 Dpysl4 Drd3 Dus1l Dusp1 Dusp6 Dync1i2 Dynlt1
Dyrk1a Dzip3 Ece1 Echs1 Eci1 Efemp1 Eftud2 Ehmt2 Eid1 Eif2ak2 Eif2ak3 Eif2b1 Eif2b3 Eif2s1 Eif2s3 Eif3d Eif3m Eif4e Eif4ebp1 Eif5 Eif5b Eloc Emb Ensa Epha5
Ephx2 Ercc1 Ergic1 Ero1b Errfi1 Etfdh Exoc2 F1LME6_RAT F2r Fabp3 Fabp6 Fah Fam162a Fam216a Fam241b Fam32a Fance Farsa Fbxo21 Fbxo22 Fbxo38 Fbxw5 Fcgr2a Fcgrt Fdx1
Fdxr Fen1 Fer Fgfr2 Fhip2b Fkbp1b Fkbp3 Flnc Flot2 Fmc1 Fn1 Fn3k Fntb Fosl2 Foxk2 Foxn3 Frmd5 Fryl Fstl1 Fuca1 Furin Fut1 Fxyd1 Fyn G3bp2
Gabra1 Gabra2 Gabra5 Gabrb1 Gabrd Gabrg2 Gak Gas7 Gatm Gclc Gclm Gdi2 Gfm1 Gfra2 Ggh Ghr Ghrh Gipc1 Gja1 Glmn Glra1 Glra2 Gls2 Gmpr Gnaz
Gnb5 Gng10 Gng8 Gnl3 Gnpat Gnrh1 Gns Golgb1 Gpam Gpc1 Gpc3 Gpd2 Gphn Gpr161 Gpr176 Grb10 Gria1 Gria2 Gria3 Gria4 Grin2c Grip2 Grk2 Grk6 Grm3
Grn Gse1 Gsk3b Gss Gsta4 Gstk1 Gstt2 Gucy1a1 Gucy1b1 Guk1 H2ax H2az1 Hagh Hax1 Hdac2 Hdhd2 Helz Hgf Hiat1-ps1 Hibadh Hif1a Hikeshi Hivep2 Hmbs Hmgcr
Hmox2 Hnf1a Hnf4a Hnrnpd Hnrnpf Homer1 Hpca Hpcal1 Hpcal4 Hs6st1 Hsd17b8 Hsf1 Hspa13 Hspa4 Hspb1 Hspb6 Htr3a Id3 Idh1 Idi1 Ifitm10 Ifrd1 Ift25 Ift46 Igbp1
Igf1r Igf2 Igfbp2 Il12b Il13 Il1r1 Il4r Imp3 Impa1 Inf2 Ing4 Ino80e Ins2 Ipo7 Irf1 Irf3 Irgq Itga7 Itgae Itgb1 Itgb7 Itpr1 Itpr3 Jak1 Jak2
Jtb Jup KACB_RAT Kars1 Kat5 Kcna1 Kcna5 Kcnc2 Kcnd3 Kcnh2 Kcnh3 Kcnj11 Kcnk1 Kctd13 Kif13a Kif3c Kifc3 Klhdc3 Klhl22 Klk6 Kras Krt10 Krtcap2 Kxd1 Kyat1
L1cam Lenep Lhcgr Limk1 Lims1 Lin7a Lin7b Litaf Lox Lpar1 Lpl Lrp3 Lsamp Lss Lta4h Lxn Lypla1 Lysmd4 Lztr1 M0R6H0_RAT Maco1 Macroh2a1 Madd Maea Maf
Man2b1 Man2c1 Maob Map1b Map2k5 Mapk1 Mapk12 Mapk8ip1 Mapkapk3 Mapre1 Marchf8 Max Mcpt1l1 Mcrs1 Mdm2 Mecr Mfge8 Mfsd12 Mgat1 Mgst1 Mgst2 Minpp1 Mios Mlst8 Mmadhc
Mms19 Mogs Mphosph8 Mpv17l Mras Mrpl11 Mrpl23 Mrpl24 Mrpl3 Mrpl38 Mrpl45 Mrpl58 Mrps14 Mrps31 Mrps6 Msh2 mt-Nd6 Mta1 Mtarc2 Mtdh Mtfr2 Mthfd1 Mtmr10 Mtmr7 Mtor
Mxi1 Myadm Mybbp1a Myh3 Myl12a Myrf Myt1l Naa20 Nae1 Nat1 Nbl1 Ncaph2 Ncoa4 Ncs1 Ndufaf3 Ndufs1 Nectin1 Nek9 Nell1 Nell2 Nf1 Nfasc Nfia Nfib Nfix
Nfkbia Nfyb Nfyc Nktr Nmt1 Nnt Nol3 Nos1ap Nos3 Notch1 Nphp1 Nppa Npy Nqo1 Nr1d1 Nr1d2 Nr1h2 Nr2f1 Nr2f6 Nr3c1-2 Nras Nrcam Nrdc Nrg1 Nrgn
Nrn1 Nrxn2 Nrxn3 Ntf3 Ntm Ntrk2 Nup153 Nup58 Nup62 Nup88 Nup98 Nxf1 Ocln Ola1 Oprm1 Or10al7 Ormdl3 Oxr1 P2rx2 P2ry12 P4ha1 Pacs1 Padi2 Padi4 Pafah1b2
Pak1 Pak3 Palm2akap2 Papola Paxx Pc Pcbd1 Pcm1 Pcmtd1 Pcmtd2 Pcna Pcsk2 Pcsk6 Pcsk7 Pcyt2 Pdap1 Pdcd10 Pdcl Pde1b Pde2a Pde4a Pdgfa Pdgfra Pdia4 Pdlim5
Pdp1 Pdpk1 Pdyn Pdzd4 Pet100 Pex2 Pex6 Pfkfb1 Pfkfb2 Pfkl Pggt1b Phactr4 Phax Phb1 Phb2 Phf20 Phldb1 Pias2 Pias3 Picalm Pik3r2 Pim3 Pin1 Pip4k2c Pip4p1
Pip5k1c Pisd Pitpna Pitpnb Pkn1 Pkp4 Plaat3 Plat Plcb1 Plcb4 Plcg1 Plcl1 Pld1 Plec Plekho1 Plod3 Plpp1 Plpp3 Plrg1 Pmpca Pmpcb Pnlip Pnoc Pnpo Pnrc1
Polb Polr1d Polr2g Polr3a Pon1 Pou3f3 Ppa2 Ppard Ppid Ppif Ppil3 Ppm1a Ppp1r12a Ppp1r16b Ppp1r1a Ppp1r2 Ppp1r9b Ppp2r2c Ppp2r3a Ppp2r5a Ppp5c Ppp6c Ppt2 Prickle2 Prim1
Prim2 Prkar2b Prkcd Prkce Prkcg Prkcz Prlr Prmt1 Prmt7 Prph Prpsap2 Prr13 Psma1 Psma4 Psmc3 Psmd2 Psme2 Ptbp1 Ptgir Ptgs1 Pth1r Ptk2 Ptk2b Ptpmt1 Ptpn1
Ptpn23 Ptpn5 Ptpra Ptprc Ptpre Ptprm Ptpro Ptprz1 Pts Pttg1ip Pxn Pygm Rab11fip5 Rab12 Rab4b Rab5b Rab6a Rabgap1l Rad23a Ralgapa1 Ralgds Rap1b Rara Rassf2 Rb1
Rbck1 Rbfox2 Rbm10 Rbp4 Rchy1 Rcn3 Reep2 Reln Ret Rfc1 Rfc4 Rfx5 Rgcc Rgs19 Rgs4 Rhbdl1 Rhoxf5 Ric8a Rictor Rnase4 Rnaseh2a Rnf112 Rnf157 Rnf4 Rnh1
Rpap2 Rpl30 Rpp21 Rprd2 Rps27l Rragb RT1-Ba RT1-S3 Rxrg S100a10 Safb Samd1 Samd4b Sart3 Scamp1 Scamp2 Scarb1 Scd Scfd1 Scn1a Scn1b Scn2a Scn3a Sdc3 Sds
Sec11a Sec61b Sema6b Septin8 Serbp1 Serinc3 Serinc5 Serp1 Serpinh1 Set Sfpq Sftpb Sgk1 Sgta Sh2b1 Sh3gl2 Sh3gl3 Sh3kbp1 Shc2 Sigmar1 Sik2 Sirt7 Skic8 Slc11a2 Slc12a2
Slc12a4 Slc13a2 Slc16a1 Slc1a1 Slc22a3 Slc24a2 Slc25a1 Slc25a10 Slc25a17 Slc25a23 Slc27a1 Slc2a2 Slc30a4 Slc32a1 Slc35b1 Slc37a4 Slc3a1 Slc4a2 Slc4a4 Slc4a7 Slc5a6 Slc6a2 Slc6a8 Slc7a1 Slc7a3
Slc7a5 Slc8a1 Slc9a1 Slco1a2 Smad2 Smc1a Smn1 Snap23 Snf8 Snn Snrpd3 Snx4 Socs7 Sorbs2 Sord Sort1 Sos1 Sox13 Speg Spire1 Spr Sprr1a Sptbn2 Sptlc1 Sqle
Srd5a1 Sri Ssb Ssbp1 St3gal2 St3gal5 Stard3 Stk25 Stk38 Stmn4 Stmp1 Strn4 Stx12 Stx1a Stx4 Stx5 Stx8 Sult1a1 Sult2a1 Sumo1 Syn1 Syt1 Syt17 Syt3 Syt5
Taf6 Taok1 Tars1 Tbce Tbk1 Tcea2 Tcf12 Tcf3 Tcf4 Tcta Tef Tent4a Tesc Tex261 Tfrc Tgfb3 Tgfbr3 Tgoln2 Thop1 Thrsp Timm10b Tjp1 Tmeff1 Tmem126b Tmem183a
Tmem214 Tmod2 Tmpo Tnfrsf21 Tnfsf13 Tnrc6b Tns3 Top1 Tor1aip1 Tp53 Tpd52 Tpd52l2 Tpp2 Tpst2 Trap1 Trappc1 Trappc10 Trappc6b Trhr Trim3 Trim32 Trim8 Trpc1 Tsc2 Tshr
Tspan17 Tubg1 Tubgcp4 Tvp23b Twf1 Txn2 Txnl1 Txnl4b Txnrd2 Tyro3 Ube2a Ube2g1 Ube2g2 Ube2j2 Ubqln1 Ubr1 Ubr5 Ubtf Ucp2 Ufsp2 Ugcg Ugdh Ugt1a1 Ugt2b Ulk2
Unc119 Uqcc4 Usf1 Uso1 Usp19 Vat1 Vcam1 Vegfb Vezf1 Vgf Vhl Vps33b Vps45 Vps4a Washc3 Wbp11-2 Wdfy1 Wdfy3 Wsb2 Xpnpep1 Xtbd1 Ybx3 Yif1a Yipf3 Ylpm1
Ythdc1 Zbtb38 Zc3h4 Zfand6 Zfp106 Zfp148 Zfp180 Zfp36 Zfp423 Zfp622 Zftraf1 Zmat3 Zmym3 Zmym4 Znrf1 Zranb2 Zswim8

Genes annotated directly: confidence 2, Array (593):
Aatk Abcd3 Abi2 Acat2 Ache Acly Acox1 Adap1 Add1 Adgrl1 Adissp Akap12 Akr1b1 Akt1 Aktip Aldh7a1 Amd1 Anapc5 Ank3 Anxa5 Ap2b1 Ap2m1 Ap2s1 Ap3m2 Apbb1
Apex1 Apod Aprt Arf1 Arl1 Arl3 Atp1b3 Atp2a2 Atp2b2 Atp5f1a Atp5f1d Atp5if1 Atp5mc1 Atp5mc2 Atp5pd Atp6ap1 Atp6v0a1 Atp6v1b2 Atp6v1c1 Atp6v1d Atp6v1f Atp9a Auh B2m B4galt6
Bad Bcat1 Bin1 C1qbp Ca2 Cabin1 Cacna2d1 Cadps Calb2 Calm1 Calr Camk2b Capn2 Capza2 Cat Cbfb Ccne1 Cd24 Cd59b Cd63 Cd9 Cdc37 Cdh22 Cdo1 Cds1
Ces1d Chga Chgb Chn1 Ckmt1 Clns1a Clta Cltb Cltc Cnbp Cnp Cops7a Cops8 Copz1 Cox7a2l Cplx1 Cryab Csde1 Csnk2b Cspg5 Csrp1 Cstb Ctbp1 Ctsb Ctsd
Ctss Ctxn1 Cx3cl1 Cxcl14 Cyb5r3 Cyc1 Cycs-ps9 Cyp51 Dad1 Dars1 Dbh Dbi Dctn1 Ddt Ddx39b Ddx3x Dlst Dnaja1 Dnaja2 Dnaja4 Dnajc5 Dnm1l Dtd1 Dut Dync1h1
Dync1i1 Dync1li2 Dynlrb1 Ech1 Edf1 Ednrb Eef1a2 Eef1g Egr1 Eif3b Eif4g2 Elavl4 Elob Elovl5 Endod1 Eno2 Enpp2 Erp29 Etfa Evl Exoc3 Fabp5 Fabp7 Faim2 Fasn
Fbxo2 Fdft1 Fdps Fez1 Fgfr1 Fis1 Fkbp2 Fkbp4 Flot1 Fnta G6pd Gaa Gabarap Gabbr1 Gabbr2 Gabrb2 Gad1 Gadd45a Gal Gamt Gap43 Gas6 Gde1 Gdi1 Gfap
Git1 Glg1 Glod4 Gls Gnai2 Gnao1 Gnb1 Gnb2 Gnptg Gosr1 Got1 Got2 Gps1 Gpx1 Gpx4 Grb2 Grin1 Grpel1 Gsk3a Gsta1 Gstm1 Gstm2 Gstm3-2 Gsto1 Gstp1
Gtf3c1 Gyg1 Hacd3 Hadha Hadhb Hba-a2 Hbb-b1 Hdlbp Hgs Higd1a Higd2a Hk1 Hmga1 Hmgb1-2 Hnrnpa1 Hnrnpa2b1 Hnrnpk Hnrnpu Hprt1 Hras Hsd17b12 Hsd17b4 Hsp90b1 Hspa5 Hspa9
Hspe1 Hsph1 Huwe1 Hyou1 Id2 Idh2 Idh3g Igf1 Ilkap Ina Inpp4a Insig1 Iqsec1 Itih3 Itm2b Ivd Jun Kcnab2 Kcnc1 Kiaa0930 Klf9 Lamp1 Lamp2 Ldha Lep
Lgals1 Lipa LOC100360507 LOC100911361 LOC103690022 Lrpap1 Lrrc59 Mag Mal Map1a Map1lc3a Map1lc3b Map2 Map2k1 Map2k2 Map3k12 Map6 Mapk14 Mapk3 Mapk6 Mapk8ip2 Mapk9 Marcks Mat2a Matr3
Me1 Mfsd6 Mgst3 Micos13 Mif Morf4l2 Mpc1 Mprip Mrfap1 Mrpl13 Msmo1 mt-Nd5 Mt2 Mtch2 Mycbp2 Myl12b Naca Nalcn Nap1l1 Nap1l4 Napa Ncam1 Ncdn Nckap1 Ndn
Ndrg3 Ndufa3 Ndufa5 Ndufa6 Ndufa8 Ndufa9 Ndufb10 Ndufb11 Ndufb2 Ndufb3 Ndufb5 Ndufb6 Ndufc1 Ndufc2 Ndufs4 Ndufs7 Ndufs8 Ndufv2 Nedd4 Nedd8 Nek7 Nenf Nme1 Nme2 Nolc1
Npepps Npm1 Nptn Nptx2 Nsf Nsfl1c Nsg1 Ntsr2 Nucb1 Nucleolin Nudc Nudt4 Oat Odc1 Olfm1 P4hb Pafah1b1 Pam Papss1 Parp1 Pcbp4 Pcmt1 Pcp4 Pde4b Pdha1
Pdhb Pdia3 Pdia6 Pdk2 Pea15 Penk Pex14 Pfdn2 Pfkm Pfn1 Pgrmc1 Phgdh Pi4ka Pi4kb Pigr Pja2 Pkia Plekha1 Plekhm2 Pllp Pmepa1 Pmp22 Pnck Polr2f Polr3k
Pomp Por Ppdpf Ppib Ppm1b Ppp1ca Ppp1cb Ppp1cc Ppp2ca Ppp2cb Ppp2r2a Ppp2r2b Ppp3ca Ppp3r1 Ppt1 Prdx1 Prdx2 Prdx3 Prdx6 Prkaca Prkacb Prkar1a Prkar1b Prkcb Prpsap1
Prune2 Psat1 Psma2 Psma3 Psma5 Psma6 Psma7 Psmb1 Psmb2 Psmb3 Psmb6 Psmc1 Psmc2 Psmc4 Psmc5 Psmd1 Psmd11 Psmd13 Psmd4 Psme1 Ptgds Ptma Ptms Ptn Ptov1
Ptp4a2 Ptprn Ptprs Pvalb Rab10 Rab11a Rab11b Rab14 Rab28 Rab3a Rab3b Rab7a Rabac1 Rabep1 Rabggtb Rac1 Rack1-2 Raf1 Ralbp1 Rasgrf1 Rbbp7 Rcn2 Rheb Rhoa Rhob
Rnf130 Rpl10a Rpl13 Rpl14 Rpl15 Rpl18 Rpl22 Rpl23a Rpl29 Rpl36 Rplp0 Rplp2 Rpn1 Rpn2 Rps13 Rps2 Rps25 Rps3a Rps7 Rraga Rtcb S100a1 Sart1 Scg2 Scg3
Scp2 Sdc4 Sdcbp Sdha Sdhaf2 Sec31a Sec62 Selenow-2 Sem1 Serpine2 Sfxn1 Sfxn3 Sirpa Sirt2 Slc12a5 Slc18a2 Slc1a3 Slc25a11 Slc25a14 Slc25a3 Slc25a5 Slc2a1 Slc3a2 Slc6a1 Slc6a15
Slc6a17 Smarcb1 Sncb Sncg Snd1 Snrnp70 Snrpn Sod2 Spint2 Spock2 Spp1 Sptan1 Sqstm1 Srpk2 Srsf11 Srsf2 Srsf5 Ssr3 Ssr4 Sst St13 Stip1 Stk39 Stx1b Stxbp1
Sub1 Suclg1 Supt5h Sv2a Svop Syn2 Synj1 Syp Syt4 Tac1 Taf10 Tagln3 Taldo1 Tango2 Th Thra Timm17a Timm29 Timp2 Tkt Tle5 Tmbim6 Tmed10 Tmed2 Tmem47
Tmem59 Tmsb10 Tnk2 Tom1l2 Tomm20 Tomm6 Tpm1 Tpm3 Tprg1l Tra2b Trim63 Tsc22d1 Tspan3 Tst Ttc3 Ttr Tuba4a Tubb2b Tubb4b Tubb5 Tufm Txnrd1 Uba52 Ube2b Ube2i
Ubxn1 Ugt8 Uqcc2 Uqcrc2 Use1 Vamp1 Vamp2 Vamp3 Vcp Vdac1 Vegfa Vim Vmp1 Vps29 Vps33a Vsnl1 Zfp36l1 Zfp706

Genes annotated directly: confidence 0, Array (1040):
A0A0G2K8X5_RAT, A2m, Aadat, Abcc8, Abhd14b, Abracl, Acadm, Acads, Acadvl, Ackr5, Acot2, Acp3, Acsm3, Actr2, Acvr1c, Acvr2a, Acy1, Adcy3, Adcy6, Adcy8, Adra2a, Adra2c, Aebp1, Afdn, Aggf1,
Agtr2, Ahsg, Akr1c14, Akr1c3l1, Akr7a3, Alad, Aldh1l1, Aldh5a1, Aldob, Alg10, Alpi, Amacr, Ambp, Amelx, Amigo1, Ampd1, Anapc15, Anapc16, Ankrd24, Anpep, Anxa1, Anxa3, Anxa7, Ap3m1, Ap4s1,
Apbb3, Apmap, Apoc1, Apol3l1, Aqp1, Aqp9, Arf2, Arf3-2, Arg1, Arhgap25, Arhgef4, Arhgef7, Arih2, Arl4a, Arl5a, Arl6ip6, Armc6, Arnt, Arnt2, Arpp21, Arr3, Arrdc1, Arsb, Asah1, Asgr1,
Asic1, Asmt, Ass1, Ate1, Atic, Atosb, Atp12a, Atp2a3, Atp2b4, Atp4a, Atrx-2, Atxn3, Avp, Avpr2, Azgp1, B3galt5, B3glct, B4galnt1, B4galt1, Bacc1, Bak1, Bbip1, Bcl2, Bcl2l2, Bdh1,
Bet1, Bgn, Bid, Bmal1, Bmp2, Bmp3, Bmp6, Bmp7, Bmpr1a, Boc, Bok, Bpifa2, Brca1, Bub1b, Bud13, C1qc, C1r, C3, C4bpb, C4h2orf68, C5ar1, C7h8orf33, C8b, C8h15orf61, Cacna1s,
Cacnb2, Cacnb3, Cadm1, Calca, Calcr, Calml4, Camk1g, Camk4, Camlg, Capg, Capn3, Capn8, Cartpt, Casz1, Cav3, Cbfa2t2, Cblif, Cbs, Cbx5, Ccdc141, Ccdc88c, Cckar, Cckbr, Ccl11, Ccl2,
Ccl20, Ccnb1, Ccnc, Cd14, Cd1d1, Cd247, Cd38, Cd3g, Cd5, Cd52, Cd53, Cd55, Cd79b, Cd86, Cdc25b, Cdc42ep3, Cdh17, Cdk7, Cebpb, Cenatac, Cep104, Cep78, Cerkl, Cfp, Cgm4,
Cgrrf1, Chd6, Chdh, Chrm1, Chrm2, Chrm3, Chrm4, Chrm5, Chrna4, Chrnb4, Ciapin1, Cipc, Cirbp, Cit, Clba1, Clcn5, Cldn7, Clk3, Cmc2, Cmss1, Cnga1, Cnga3, Cnih2, Cntn4, Col10a1,
Col11a1, Col2a1, Col4a5, Col5a2, Col8a1, Comt, Coq3, Coro7-2, Cox6a2, Cox8b, Cp, Cpa2, Cpg1, Cps1, Cpt1a, Cpt1b, Cpt2, Cpz, Creg1, Crhbp, Crhr1, Crk, Crppa, Cryaa, Cryba1,
Crygc, Csap1, Csn3, Cspp1, Csrp2, Cst8, Ctbs, Cth, Ctla4, Ctps2, Ctsc, Cwf19l2, Cxcr4, Cyp17a1, Cyp1a1, Cyp1a2, Cyp24a1, Cyp26b1, Cyp2b3, Cyp2c11, Cyp2c13, Cyp2c23, Cyp2c6, Cyp2e1, Cyp2g1,
Cyp4a8, Cyp4f17, Cyp4f6, Cyp7a1, D4AED7_RAT, Dact2, Dcaf11, Dcaf7, Dcakd, Dctn4, Ddn, Ddr2, Ddx21, Defb1, Dennd3, Dgkg, Dgkh, Dhfr, Dhrs7b, Dlg2, Dlk1, Dmac2, Dnase1, Dnmt1, Doc2a,
Dock8, Dpep1, Dpp4, Dpyd, Dpys, Dspp, Dusp5, Eaf1, Edem3, Eed, Eef2k, Efna1, Egfr, Egln3, Egr4, Eif2b2, Eif2b4, Eif2b5, Eif4e2, Elp4-ps1, Emc8, Emd, ENSRNOP00000051312, Entpd2, Epb41,
Ephx1, Epn2, Erbb3, Erbb4, Esrra, Ets1, Eva1a, Evi5, Exoc6, Exoc7, Exosc9, Ezr, F10, F1LVL9_RAT, F1LW26_RAT, F1M7Z6_RAT, Faah, Fam135a, Fam219b, Fas, Fbp2, Fbxo30, Fcer1a, Fev, Fez2,
Fga, Fgb, Fgf5, Fgf9, Fgfbp3, Fgfr1op2, Fgg, Fggy, Fhip2a, Fmo1, Fmod, Folh1, Fos, Foxa3, Foxg1, Fra10ac1, Fshr, Fut2, G0s2, Gabra3, Gabra4, Gabrb3, Gabre, Gabrg1, Gad2,
Galt, Gbp2, Gch1, Gchfr, Gcn1, Gfer, Gfi1, Gfra1, Ggcx, Ggt1, Ghsr, Ginm1, Gip, Gipr, Gja5, Gk, Glp1r, Glra3, Gm2a, Gmfb, Gna12, Gnal, Gne, Gng7, Gnmt,
Gnrhr, Golga2, Gon7, Gpc2, Gpr15lg, Gpt, Gramd4, Grb14, Grik2, Grik4, Grik5, Grin2a, Grin2d, Grin3a, Grm1, Grm2, Grm7, Grpca, Gskip, Gsr, Gsta3, Gstt1, Gtf2b, Gtf2f2, Guca2b,
Gzmbl2, Gzmn, Hal, Hand2, Hba-a1, Hbe2, Hbp1, Hes1, Hes5, Hfe, Hint1, Hip1, Hipk3, Hk2, Hmgb2, Hmgcl, Hmgcs2, Hnmt, Homer2, Hook1, Hpd, Hsd11b1, Hsd17b10, Hsd3b5, Hsd3b7,
Hspa1b, Hspb2, Htr2a, Htr2c, Htr4, Htr7, Htt, Hyal2, Ica1, Icam1, Ide, Ifnar1, Ifngr1, Igf2r, Igfbp3, Igfbp5, Igfbp6, Igll1, Igsf6, Il10, Il15, Il18, Il1a, Il1b, Il1rap,
Il3, Il33, Il4, Il6, Il6r, Il6st, Il9, Il9r, Inhba, Insrr, Ints13, Iqgap2, Irf7, Irs2, Isl1, Itpka, Jag1, Jag2, Junb, Kalrn, Kbtbd12, Kcna2, Kcna4, Kcnab1, Kcnc3,
Kcnc4, Kcne1, Kcnh8, Kcnj1, Kcnj13, Kcnj14, Kcnj15, Kcnj16, Kcnj3, Kcnj4, Kcnj6, Kcnk3, Kcnma1, Kcnmb1, Kcnn2, Kcnq3, Kctd15, Kctd20, Kdr, Khdrbs1, Kiaa0040, Kit, Kitlg, Klf10, Klf4,
Klf6, Klhl41, Klk1c12, Klrb1a, Kpnb1, Krt18, Krt8, Lamb2, Laptm4a, Lbh, Lbr, Ldb3, Ldlr, Lemd2, Leo1, Lepr, Lgals9, Lhb, Lif, Limk2, Lin7c, Lman1, Lmna, Lmnb1, LOC100909593,
LOC102546572, LOC103689933, Loxl1, Lrch4, Lrfn4, Lrp2, Lrrc8a, Lta, Ltbp1, Lum, Ly6c, Lyn, Lypd8l1, Lzts1, M0RCC9_RAT, Magt1, Man1a1, Man2a1, Manea, Map2k6, Map3k3, Map4k1, Map4k4, Mark3, Matk,
Maz, Mbl1, Mbtps2, Mcf2l, Mcm6, Med1, Med13l, Med25, Med4, Med6, Mep1a, Met, Metrnl, Mgat2, Mgat3, Mgmt, Mims1, Mkrn2, Mllt10, Mllt3, Mlnr, Mme, Mmp11, Mmrn1, Mpdz,
Mpp3, Mpst, Mpzl1, Mrpl40, Mrpl44, Mrpl50, Mrps11, Mrto4, Ms4a2, Msn, Msx2, Mtfr1, Mtpn, Mtr, Mtrf1l, Muc2, Mvd, Mvk, Mx2, Mxd4, Mybph, Myc, Mycn, Mydgf, Myh11,
Myh7, Myh9, Myl1, Myl11, Myl2, Myl7, Myl9, Mylk2, Myo1b, Myo1e, Myo5b, Myog, Naa15, Nat2, Ncbp2, Neo1, Neurl3, Nexn, Nfe2l2, Nfkb1, Ngfr, Ninj1, Nipal2, Nipbl, Nipsnap2,
Nkapd1, Nlrp6, Nme4, Nme6, Nog, Nop58, Nos1, Nos2, Nppc, Npr1, Npr2, Nptx1, Nr0b2, Nr2f2, Nr3c2, Nr4a1, Nr4a2, Nr4a3, Nrbp1, Nrp1, Nthl1, Nubpl, Nup107, Nup50, Nup54,
Nxph1, Nxph4, Odf2, Ogt, Olr1, Olr59, Opcml, Oprk1, Or4c52, Ormdl2, Osbpl2, Otc, Oxnad1, P22k15, P2rx3, P2rx6, P3h4, Pacsin2, Pafah1b3, Paip1, Pank2, Papss2, Paqr3, Paqr7, Parp2,
Patj, Pax4, Pbsn, Pcnx3, Pcolce, Pcsk5, Pdcd2, Pde4d, Pde6d, Pdhx, Pdlim1, Pdpn, Pdzd11, Per2, Pex1, Pex11a, Pfkfb3, Pgap2, Pgr, Phaf1, Phf12, Phkg1, Phox2a, Phrf1, Pigf,
Pigl, Pik3c3, Pik3ip1, Pik3r1, Pip, Pitx2, Pla2g5, Plaa, Plagl1, Plcb3, Plcd4, Pld2, Plin2, Pln, Plpp2, Plscr3, Pnn, Pnrc2, Pold3, Ppat, Ppig, Ppip5k2, Ppox, Ppp1r10, Ppp1r15a,
Ppp1r21, Ppp1r36, Ppp1r9a, Ppp3cb, Prdm2, Prkaa2, Prkch, Prkd3, Prl, Prl8a4, Prl8a7, Prodh2, Prpmp5, Prrg1, Prss8, Psen2, Psip1, Psmb9, Psmd10, Psme4, Ptbp3, Pten, Ptger3, Ptgfr, Ptgfrn,
Ptgs2, Ptpn11, Ptpn2, Ptpn21, Ptpn3, Ptpn6, Ptprf, Purb, Pxmp2, Pygl, Pzp2, Qpct, R3hcc1, Rab13, Rab26, Rab33b, Rab38, Rab3c, Rab3ip, Rab4a, Rab8a, Rab8b, Rabep2, Rabggta, Rabif,
Rala, Ralb, Ranbp3, Rapgef4, Rasa1, Rasa2, Rasgrp1, Rasl11a, Rasl11b, Rassf5, Reg1a, Renbp, Rev1, Rfk, Rgn, Rgs14, Rgs8, Rhd, Rhno1, Rhoc, Rhov, Rida, Rilpl2, Rims1, Ripk3,
Rnase3, Rnmt, Rnpep, Robo1, Rock1, Rock2, Rom1, Rpa3, Rph3a, Rph3al, Rps6kb1, Rsad2, Rsph1, RT1-M3-1, Ruvbl1, Ryk, S100a4, S100g, S1pr1, Sack1f, Sardh, Scaf1, Scaf4, Scarb2, Scfd2,
Scgb1c1, Scgb1d2, Scgb1d4, Scgb2a1, Schip1, Scn4a, Scn8a, Scn9a, Sdc1, Sdc2, Sell, Semg1, Septin4, Serpina1, Serpina4, Serpinb3a, Serpinb9, Serpini2, Sgk2, Sh2b2, Sh2b3, Sh3gl1, Shank1, Shank2, Si,
Sin3b, Sipa1l1, Skic2, Slbp, Slc10a2, Slc12a1, Slc13a3, Slc14a1, Slc14a2, Slc15a1, Slc15a2, Slc16a7, Slc17a1, Slc19a1, Slc1a2, Slc1a6, Slc20a2, Slc22a1, Slc22a5, Slc23a3, Slc25a20, Slc25a26, Slc25a30, Slc27a2, Slc28a2,
Slc2a3, Slc2a5, Slc34a1, Slc35a1, Slc41a2, Slc4a1, Slc4a3, Slc6a12, Slc6a3, Slc6a5, Slc6a6, Slc6a7, Slc6a9, Slc9a2, Slco2a1, Slfn2, Slit1, Slk, Slx9, Smad1, Smarca4, Smc3, Smc4, Smcp, Smim12,
Snap29, Snap91, Snrpb, Sod3, Sox10, Sp4, Spa17, Spam1, Spon1, Spop, Spp2, Srd5a3, Ss18, Ssbp2, Ssrp1, Sstr4, St6gal1, St6galnac3, Stambp, Stat2, Stat5a, Stk24, Sts, Stx7, Sult1c3,
Sult1d1, Supv3l1, Svbp, Svil, Sycn, Sycp3, Syk, Syngr1, Syngr2, Synpo, Sys1, Syt11, Tacr3, Taf9b, Tagln, Tatdn2, Tbc1d23, Tbp, Tcf21, Tcn2, Tcp11l2, Teddm1a, Tff3, Tfpi, Tg,
Tgfbr2, Tgm4, Thbd, Timp1, Timp3, Tjp2, Tlcd5, Tle4, Tln1, Tmem101, Tmem120a, Tmem205, Tmem218, Tmem255b, Tmem53, Tmem69, Tmigd3, Tmsb15b2, Tmt1b, Tnc, Tnfrsf1b, Tnni3, Tnr, Tns1, Tns2,
Togaram1, Top2a, Tpbpa, Tpm2, Tpm4, Tpo, Trappc14, Trappc3, Trh, Trib3, Trim23, Tulp1, Txnip, Ubac2, Ube2e3, Ube2h, Ube2q2, Ucp3, Ugt2b35, Uhmk1, Umod, Unc50, Unc5b, Uox, Urgcp,
Usp37, Vav2, Vcan, Vcf1, Vipr1, Vom1r97, Vom2r31, Vom2r53, Vom2r75, Vps26a, Vps39, Vwf, Wasl, Wbp4, Wdpcp, Wdr31, Wdr74, Wee1, Wfdc1, Wipf3, Wiz, Wt1, Xrcc5, Xrn2, Xylt2,
Ybx1-ps3, Ykt6, Zc3hc1, Zcchc8, Zdhhc5, Zeb1, Zfp111, Zfp280d, Zfp326, Zfp426, Zfp580, Zfp692, Zfp775, Zhx2, Zup1

Genes annotated directly: confidence 3, Array (152):
Fkbp1a, Rps8, Rps23, LOC100910336, Ywhab, Gnas, LOC687780-2, Cox6a1, Bsg, Eno1, Psmb5, mt-Co1, Ywhag, Psap, Clu, Pfkp, Crp, Mbp, Rpl4, Ldhb, Gapdh, Sparc, Ndufb9, Rps15, Scg5,
Atp5f1e, Rps3, Rpl27a, Nefl, Aldoa, Pgk1, Rpl35, mt-Nd2, Rpl6-ps1, Mobp, Ywhaz, Eif4h, Rpl8, Mdh1, Rpl13a, Atp1a1, Bex3, Klc1, Canx, Rpl7a-2, Aldoc, Agt, Mt3, Rps5, S100b,
Maoa, Thy1, Pygb, LOC102555453, Aplp2, Atp6v0c, Oaz2, Glul, Rpl37l1, Ckb, Atp5pf, Grina, Psmb4, Rpl19, Rpl24, Cdc42, Akr1a1, Rpl18a, Atp5po, Slc25a4, App, Rpl26, Ppp2r1a, Rpl17-2, Cox5b,
Tuba1a, Pebp1, mt-Cytb, Resp18, Glud1, Ywhah, Plp1, Cox4i1, Atp1a3, Eef1a1, Uqcrfs1, Cox8a, Pgam1, Rpl5, Ndrg2, Hmgcs1, Nefm, Tmsb4x, Atp5f1b, Rps11, Rps6, Dnm1, Nnat, Rpl31, mt-Co2,
Park7, Cd81, Tecr, Sparcl1, Cst3, Rpl32, Atp6v1a, Ndufb8, Rpl11, Gabarapl2, Ppial4d, Oaz1, Acot7, Nefh, Rpl3, ENSRNOP00000040703, Rps18, Atp1b1, Atp1a2, Eef2, mt-Nd1, Rtn1, Eif4a2, Cpe, Rps16,
Mapt, Pkm, Rpl27, mt-Nd4, Mdh2, Rps4x, Rpl23, Stmn1, Mthfr, Rpsa, Tf, Actb, Ndrg4, Apoe, Uchl1, Rpl9, Hsp90ab1, Ywhaq, Cox5a, Sod1, Prnp, Hspd1, Coxfa4, Cox7b, Qdpr,
Snap25, Ywhae

Identifier: BTO:0001408
Parent terms: part of brain stem
